NEDD8 transferase activity
Macaca mulatta, Gene Ontology annotations

Catalysis of the transfer of NEDD8 from one protein to another via the reaction X-NEDD8 + Y = Y-NEDD8 + X, where both X-NEDD8 and Y-NEDD8 are covalent linkages.

Identifier: GO:0019788
Parent terms: is a ubiquitin-like protein transferase activity
Child terms with annotated genes: NEDD8 conjugating enzyme activity (2); NEDD8 ligase activity (3)
Aspect: molecular function
Evidence codes: IBA biological aspect of ancestor; IEA electronic annotation

Genes annotated directly (5):
- UBE2F (ubiquitin conjugating enzyme E2 F (putative)): enables, IEA
- UBE2M (ubiquitin conjugating enzyme E2 M): enables, IBA; IEA
- DCUN1D3 (defective in cullin neddylation 1 domain containing 3): enables, IBA
- DCUN1D5 (defective in cullin neddylation 1 domain containing 5): enables, IBA; IEA
- DCUN1D1 (defective in cullin neddylation 1 domain containing 1): enables, IBA

Further genes annotated to more specific terms (3):
MDM2, RBX1, RNF7
